# CD9

Organism: Homo sapiens
Source: Harmonizome dataset Pathway Commons Protein-Protein Interactions
Set type: interacting protein
Association: protein-protein associations from low-throughput or high-throughput protein-protein interaction data
Measurement: association by data aggregation

CD9 molecule. This gene encodes a member of the transmembrane 4 superfamily, also known as the tetraspanin family. Tetraspanins are cell surface glycoproteins with four transmembrane domains that form multimeric complexes with other cell surface proteins. The encoded protein functions in many cellular processes including differentiation, adhesion, and signal transduction, and expression of this gene plays a critical role in the suppression of cancer cell motility and metastasis. [provided by RefSeq, Jan 2011] (NCBI Entrez Gene Database, 928)

Genes (590):
ABO, ACACA, ACADVL, ACBD5, ACP1, ACSL3, ACSL4, ACSL5, ACSS2, ACTA2, ACTB, ACTG1, ACTN1, ACTN4, ACTR1A, ADAM10, ADAM2, ADAP1, ADD1, ADD3, ADRB2, AGPS, AGR2, AHNAK, AIMP1,
AIP, AKR7A2, AKT1, ALDH1B1, ALYREF, ANP32B, ANPEP, ANXA1, ANXA11, ANXA2, ANXA4, ANXA6, ANXA7, AP1B1, AP2A2, AP2B1, AP3D1, AP3S1, APEX1, APOL2, ARCN1, ARF1, ARF3, ARF4, ARF5,
ARF6, ARFGEF2, ARHGAP1, ARHGAP8, ARHGDIB, ARHGEF10L, ARHGEF7, ARL1, ARL2, ARPC3, ARRB1, ASAH1, ATP1A1, ATP1B3, ATP6V0A1, ATP6V1A, ATP6V1B1, ATP6V1B2, ATP6V1C1, ATP6V1D, ATP6V1E1, ATP6V1G1, ATP6V1H, AXIN1, B3GAT3,
BABAM2, BAG6, BANF1, BPNT1, BZW1, BZW2, C11ORF48, C11orf58, CAMK2G, CAND1, CANX, CAPG, CAPZA1, CAPZA2, CAPZB, CASP10, CASP3, CBS, CCDC22, CD19, CD36, CD38, CD44, CD46, CD53,
CD59, CD63, CD81, CD82, CDC42, CDC42BPB, CDCP1, CDH1, CDK1, CES2, CFL1, CHMP1A, CHMP1B, CHMP2A, CHMP2B, CHMP3, CHMP4B, CHMP5, CLDN3, CLIC1, CLINT1, CLN8, CLTA, CLTC, CLTCL1,
CMSS1, CNN2, CNOT9, COASY, COBLL1, COG1, COG4, COG6, COMMD5, COPA, COPB1, COPB2, COPG1, COPG2, COPS2, COPS3, COPS4, COPS5, COPS6, COPS7A, COPS7B, COPS8, COPZ1, CPNE1, CPT1A,
CSE1L, CSK, CST4, CSTA, CTNNA1, CTNNB1, CTNND1, CTSD, CUL2, CUL3, CUL4A, CYFIP1, CYTH1, CYTH2, CYTH3, DAAM1, DCTN2, DIAPH1, DNAAF5, DNAJC13, DNAJC5, DNM1L, DNM2, DOCK1, DOCK5,
DRG1, DSTN, DTYMK, DUSP23, DYNC1H1, DYNC1I2, DYNC1LI1, DYNC1LI2, ECPAS, EFHD2, EHD1, EHD4, EIF3M, ELAVL1, ELMO1, EML4, ENO1, EPB41, EPB41L1, EPB41L2, EPCAM, ERAP1, ESYT1, ETHE1, EXOC4,
EZR, FANCD2, FANCI, FAR2, FASN, FCHO2, FCSK, FDFT1, FEN1, FIG4, FLNA, FLNB, FLNC, FLOT1, FNTA, FNTB, FTH1, FUBP1, G3BP1, G6PD, GALK1, GAPDH, GBA1, GBE1, GCN1,
GDI1, GET3, GET4, GGH, GLMN, GNB1, GNE, GNPAT, GPA33, GPN1, GSK3B, GUCD1, HADHA, HADHB, HBEGF, HLA-A, HLA-B, HLA-DRB1, HLA-H, HMGB1, HSD17B4, HSDL2, HUWE1, IFIT5, IFRD1,
IGF2BP2, IGLL1, IGSF8, ILF3, IPO4, IPO5, IPO7, IQGAP1, IQGAP2, IQGAP3, IST1, ITGA2, ITGA3, ITGA5, ITGA6, ITGA7, ITGAV, ITGB1, ITGB3, ITGB4, ITGB5, IWS1, KHDRBS1, KIF5A, KIF5B,
KIT, KLC1, KLC4, KNTC1, KPNB1, KRAS, LAMP1, LAMP2, LAMTOR1, LAP3, LASP1, LBR, LDHA, LDHB, LGALS3, LGALS3BP, LGALS4, LIMS1, LLGL2, LPCAT2, LRPPRC, LRRC57, LRRC59, LRRFIP1, LTN1,
MAGED2, MAP4, MAP7, MAPK1, MAPK3, MAPK8, MAPRE1, MARCKS, MARCKSL1, MCAM, MIF, MINPP1, MITD1, MME, MOGS, MROH1, MSN, MUC13, MVB12A, MX1, MYH11, MYH14, MYH9, MYL12A, MYL12B,
MYL6, MYL6B, MYO18A, MYO1A, MYO1B, MYO1C, MYO1D, MYO1E, MYO1F, MYO3B, MYO6, MYOF, NAA15, NACA, NADSYN1, NAP1L1, NAP1L4, NCAPG, NCKAP1, NCSTN, NEDD4, NIPSNAP1, NIPSNAP2, NOP9, NPM1,
NSDHL, NSF, NTPCR, NUDC, NUDT4, OLA1, OSBP, OXSR1, PAICS, PCBP1, PCNA, PDCD10, PDCD6, PDIA3, PDIA6, PDS5A, PDXK, PDZD8, PFKFB2, PFKL, PFKM, PFKP, PGAM1, PHACTR4, PHB1,
PHGDH, PHLDB1, PIGS, PIP, PIP4K2C, PITPNB, PKM, PKN2, PKP4, PLA2G4A, PLAA, PLBD1, PLCB3, PLCD3, PLEC, PLEK2, PLIN3, PLLP, PLS1, PLXNB2, POTEE, PPIA, PPIB, PPL, PPP1CA,
PPP2R1A, PPP2R2A, PPP5C, PRDX1, PRKCA, PRKDC, PRPS2, PRRC1, PTER, PTGES2, PTGFRN, PTPN9, PTTG1IP, PYGB, RAB10, RAB11A, RAB11B, RAB12, RAB14, RAB15, RAB1A, RAB21, RAB22A, RAB35, RAB5A,
RAB5B, RAB5C, RAB6A, RAB7A, RAB8A, RABL6, RAC1, RAC2, RACK1, RALA, RALB, RAN, RANBP1, RANGAP1, RCC2, RDX, REPS1, RHEB, RHOB, RHOC, RHOG, RIGI, RPN1, RPN2, RPRD1B,
RRAS, RSU1, S100A11, S100A9, SAMHD1, SAR1A, SAR1B, SARNP, SART3, SCARB2, SCCPDH, SCP2, SDC1, SDCBP, SEC22B, SEC23A, SEC31A, SELENBP1, SEPTIN11, SEPTIN2, SEPTIN7, SEPTIN9, SERBP1, SERPINA3, SERPINB1,
SERPINB6, SERPINH1, SET, SETD3, SFXN1, SGPL1, SGTA, SH3GL2, SLC1A5, SLC25A1, SLC25A11, SLC25A24, SLC25A3, SLC25A5, SLC2A1, SLC2A14, SLC2A3, SLC35F6, SLC3A2, SLC44A1, SLC7A1, SLK, SLX9, SMG1, SNAPIN,
SNX1, SNX2, SNX5, SORBS1, SPTAN1, SPTBN1, SQOR, SRP14, SRP54, SRP68, SRP72, SRP9, SRPK1, SSRP1, ST13P4, STARD10, STAT1, STAT3, STIP1, STOM, STRN3, STX3, STX7, STX8, STXBP5,
SUPT16H, SYNGR2, TACSTD2, TAGLN2, TALDO1, TBC1D4, TFRC, TKFC, TLN1, TM9SF1, TMEM109, TMEM192, TMEM33, TMOD2, TMOD3, TMPO, TNPO1, TOMM34, TOMM70, TP53I3, TPD52, TPD52L2, TPM3, TPT1, TRAPPC3,
TRIM28, TSPAN14, TSPAN4, TSPAN8, TSPAN9, TTC39B, UBA1, UBC, UBE2N, UBE2O, UBQLN1, UBQLN2, UBXN1, UCK2, UNC45A, USO1, VAC14, VAMP7, VAMP8, VKORC1, VPS35, VPS4B, VPS51, VSNL1, VTA1,
VTI1B, WASF2, WASHC2C, WASHC3, WASHC4, WDR11, WNK1, XPO1, XPO4, XPO5, XPO7, XPOT, ZC3H15, ZW10, ZWILCH

Link: http://www.ncbi.nlm.nih.gov/gene/928
